hindlimb morphogenesis
Homo sapiens, Harmonizome dataset GO Biological Process Annotations 2025

The process in which the anatomical structures of the hindlimb are generated and organized. (Gene Ontology, GO_0035137)

Link: http://amigo.geneontology.org/amigo/term/GO:0035137
Set type: biological process
Association: gene-biological process associations from curated gene annotations
Measurement: association by literature curation

Genes (7):
AFF3, OSR1, OSR2, RARG, TBX4, TFAP2B, WNT7A
